Compound: chlordiazepoxide
Species: Homo sapiens
Database: DrugCentral

Targets (11):
- GABRA3 (gamma-aminobutyric acid type A receptor subunit alpha3): positive allosteric modulator; mechanism of action; pKi 6.561; ion channel
- CCKBR (cholecystokinin B receptor): pIC50 4; gpcr
- GABRA2 (gamma-aminobutyric acid type A receptor subunit alpha2): positive allosteric modulator; mechanism of action; pKi 6.337; ion channel
- GABRA5 (gamma-aminobutyric acid type A receptor subunit alpha5): positive allosteric modulator; mechanism of action; pKi 6.495; ion channel
- GABRG2 (gamma-aminobutyric acid type A receptor subunit gamma2): positive allosteric modulator; mechanism of action; pKi 6.252; ion channel
- TRHR (thyrotropin releasing hormone receptor): pKi 6.538; gpcr
- GABRB3 (gamma-aminobutyric acid type A receptor subunit beta3): positive allosteric modulator; mechanism of action; pKi 6.337; ion channel
- HRH1 (histamine receptor H1): pKi 6.682; gpcr
- CCKAR (cholecystokinin A receptor): pIC50 4; gpcr
- GABRB2 (gamma-aminobutyric acid type A receptor subunit beta2): positive allosteric modulator; mechanism of action; pKi 6.252; ion channel
- GABRA1 (gamma-aminobutyric acid type A receptor subunit alpha1): positive allosteric modulator; mechanism of action; pKi 6.252; ion channel
